DNAJA1 (Homo sapiens): relations recorded in MSigDB transcription factor motif sets

DNAJA1 has its expression controlled by E4F1; ELK1; HSF1; LEF1; MAZ; NRF1; REPIN1; RFX1; SP1; TFAP4.